# Oral neoplasms

Organism: Homo sapiens
Source: miEAA, MNDR precursor

microRNAs (3):
hsa-mir-21, hsa-mir-34b, hsa-mir-31
